septum primum
Mus musculus, Alliance of Genome Resources curated wild-type expression

Identifier: EMAPA:17013
Parent terms: part of interatrial septum
Aspect: anatomical structure

Genes expressed here (19):
- Pitx2 (paired-like homeodomain transcription factor 2): (TS19, immunohistochemistry) PMID:10822271; (TS20, immunohistochemistry) PMID:10822271
- Osr1 (odd-skipped related transcription factor 1): (TS17, RNA in situ) PMID:16223478; (TS19, RNA in situ) PMID:16223478
- Tbx20 (T-box 20): (TS17, RNA in situ) PMID:14550786
- Spred2 (sprouty-related EVH1 domain containing 2): (TS19, knock-in reporter) PMID:20882678
- Foxc1 (forkhead box C1): (TS21, RNA in situ) PMID:10474162; (TS18, RNA in situ) PMID:10474162
- Tbx5 (T-box 5): (TS17, RNA in situ) PMID:16894625
- Hand2 (heart and neural crest derivatives expressed 2): (TS17, RNA in situ) PMID:15172687
- Tll1 (tolloid-like): (TS17, RNA in situ) PMID:10331975; (TS19, RNA in situ) PMID:10331975; 2 more
- Atp2a2 (ATPase, Ca++ transporting, cardiac muscle, slow twitch 2): (TS21, immunohistochemistry) PMID:12629673; (TS22, immunohistochemistry) PMID:12629673
- Gsn (gelsolin): (TS17, RNA in situ) PMID:16894625
- Evc2 (EvC ciliary complex subunit 2): (TS19, immunohistochemistry) PMID:19251731; (TS21, immunohistochemistry) PMID:19251731; 3 more
- Epha3 (Eph receptor A3): (TS20, RNA in situ) PMID:17046737
- Tubg1 (tubulin, gamma 1): (TS19, immunohistochemistry) PMID:19251731
- Tubg2 (tubulin, gamma 2): (TS19, immunohistochemistry) PMID:19251731
- Gsc (goosecoid homeobox): (TS21, RNA in situ) PMID:10330498
- Evc (EvC ciliary complex subunit 1): (TS19, immunohistochemistry) PMID:19251731; (TS20, immunohistochemistry) PMID:19251731; 3 more
- Ckb (creatine kinase, brain): (TS17, RNA in situ) PMID:16894625
- Col2a1 (collagen, type II, alpha 1): (TS20, immunohistochemistry) PMID:12883905
- Acta2 (actin alpha 2, smooth muscle, aorta): (TS22, immunohistochemistry) PMID:12629673; (TS21, immunohistochemistry) PMID:12629673
